Organism: Xenopus laevis
Source: Alliance of Genome Resources disease annotations
Evidence codes: IEA electronic annotation

Associated genes (1):
- cyp2d6.S (ytochrome P450 family 2 subfamily D member 6 S homeolog): implicated via orthology, IEA based on CYP2D6 (Hsa)

Disease: extrapyramidal and movement disease
Identifier: DOID:13839
Parent terms: is a movement disease
